Phenotype: Hypoplasia of the frontal lobes
Species: Homo sapiens
Database: Human Phenotype Ontology gene annotations
Description: Underdevelopment of the frontal lobe of the cerebrum.
Identifier: HP:0007333
Synonyms: Frontal lobe hypoplasia; Hypoplastic frontal lobes; Underdeveloped frontal lobe
Parent terms: is a Abnormal cerebral cortex morphology; is a Cerebral hypoplasia

Genes with this phenotype in their diseases (45):
- ANKLE2 (ankyrin repeat and LEM domain containing 2): Autosomal recessive primary microcephaly (ORPHA:2512, frequent)
- ARHGEF9 (Cdc42 guanine nucleotide exchange factor 9): Hyperekplexia-epilepsy syndrome (ORPHA:163985, frequent); developmental and epileptic encephalopathy, 8 (OMIM:300607, 1/2)
- ASPM (assembly factor for spindle microtubules): Autosomal recessive primary microcephaly (ORPHA:2512, frequent)
- BRAF (B-Raf proto-oncogene, serine/threonine kinase): cardiofaciocutaneous syndrome 1 (OMIM:115150)
- CDK5RAP2 (CDK5 regulatory subunit associated protein 2): Autosomal recessive primary microcephaly (ORPHA:2512, frequent)
- CDK6 (cyclin dependent kinase 6): Autosomal recessive primary microcephaly (ORPHA:2512, frequent)
- CENPE (centromere protein E): Autosomal recessive primary microcephaly (ORPHA:2512, frequent)
- CEP135 (centrosomal protein 135): Autosomal recessive primary microcephaly (ORPHA:2512, frequent)
- CEP152 (centrosomal protein 152): Autosomal recessive primary microcephaly (ORPHA:2512, frequent)
- CIT (citron rho-interacting serine/threonine kinase): Autosomal recessive primary microcephaly (ORPHA:2512, frequent)
- COPB2 (coat protein complex I subunit beta 2): Autosomal recessive primary microcephaly (ORPHA:2512, frequent)
- CPAP (centrosome assembly and centriole elongation protein): Autosomal recessive primary microcephaly (ORPHA:2512, frequent)
- DHCR7 (7-dehydrocholesterol reductase): Smith-Lemli-Opitz syndrome (OMIM:270400)
- DPM1 (dolichyl-phosphate mannosyltransferase subunit 1, catalytic): DPM1-CDG (ORPHA:79322, occasional)
- FDXR (ferredoxin reductase): Optic atrophy-ataxia-peripheral neuropathy-global developmental delay syndrome (ORPHA:543470, occasional)
- FIG4 (FIG4 phosphoinositide 5-phosphatase): Yunis-Varon syndrome (OMIM:216340, 2/2); Yunis-Varon syndrome (ORPHA:3472, frequent)
- FOXG1 (forkhead box G1): FOXG1 disorder (OMIM:613454, 4/4)
- KIF14 (kinesin family member 14): Autosomal recessive primary microcephaly (ORPHA:2512, frequent)
- KNL1 (kinetochore scaffold 1): Autosomal recessive primary microcephaly (ORPHA:2512, frequent)
- KRAS (KRas proto-oncogene, GTPase): cardiofaciocutaneous syndrome 1 (OMIM:115150)
- MAP2K1 (mitogen-activated protein kinase kinase 1): cardiofaciocutaneous syndrome 1 (OMIM:115150)
- MAP2K2 (mitogen-activated protein kinase kinase 2): cardiofaciocutaneous syndrome 1 (OMIM:115150)
- MBD5 (methyl-CpG binding domain protein 5): intellectual developmental disorder, autosomal dominant 1 (OMIM:156200, 1/2)
- MCM7 (minichromosome maintenance complex component 7): Autosomal recessive primary microcephaly (ORPHA:2512, frequent)
- MCPH1 (microcephalin 1): Autosomal recessive primary microcephaly (ORPHA:2512, frequent)
- METTL5 (methyltransferase 5, N6-adenosine): Autosomal recessive primary microcephaly (ORPHA:2512, frequent)
- MFSD2A (MFSD2 lysolipid transporter A, lysophospholipid): Autosomal recessive primary microcephaly (ORPHA:2512, frequent)
- NCAPD3 (non-SMC condensin II complex subunit D3): Autosomal recessive primary microcephaly (ORPHA:2512, frequent)
- NUP37 (nucleoporin 37): Autosomal recessive primary microcephaly (ORPHA:2512, frequent)
- PDCD6IP (programmed cell death 6 interacting protein): Autosomal recessive primary microcephaly (ORPHA:2512, frequent)
- PHC1 (polyhomeotic homolog 1): Autosomal recessive primary microcephaly (ORPHA:2512, frequent)
- PYCR2 (pyrroline-5-carboxylate reductase 2): Autosomal recessive primary microcephaly (ORPHA:2512, frequent)
- RNU4ATAC (RNA, U4atac small nuclear): microcephalic osteodysplastic primordial dwarfism type I (OMIM:210710)
- RTTN (rotatin): Microcephalic cortical malformations-short stature due to RTTN deficiency (ORPHA:468631, occasional)
- SARS1 (seryl-tRNA synthetase 1): Autosomal recessive primary microcephaly (ORPHA:2512, frequent)
- SASS6 (SAS-6 centriolar assembly protein): Autosomal recessive primary microcephaly (ORPHA:2512, frequent)
- SLC35C1 (solute carrier family 35 member C1): Leukocyte adhesion deficiency type II (ORPHA:99843, occasional)
- STIL (STIL centriolar assembly protein): Autosomal recessive primary microcephaly (ORPHA:2512, frequent)
- TAF13 (TATA-box binding protein associated factor 13): Autosomal recessive primary microcephaly (ORPHA:2512, frequent)
- TM2D3 (TM2 domain containing 3): neurocardiorenal malformation syndrome (OMIM:621379, 2/2)
- TRAPPC10 (trafficking protein particle complex subunit 10): Autosomal recessive primary microcephaly (ORPHA:2512, frequent)
- TRAPPC14 (trafficking protein particle complex subunit 14): Autosomal recessive primary microcephaly (ORPHA:2512, frequent)
- VAC14 (VAC14 component of PIKFYVE complex): Yunis-Varon syndrome (ORPHA:3472, frequent)
- WARS1 (tryptophanyl-tRNA synthetase 1): Autosomal recessive primary microcephaly (ORPHA:2512, frequent)
- WDR62 (WD repeat domain 62): Autosomal recessive primary microcephaly (ORPHA:2512, frequent)
